Organism: Homo sapiens
Source: MSigDB 2026.2.Hs, GO biological process

Members (37):
- AP2A1 (adaptor related protein complex 2 subunit alpha 1)
- AP2A2 (adaptor related protein complex 2 subunit alpha 2)
- AP2B1 (adaptor related protein complex 2 subunit beta 1)
- AP2M1 (adaptor related protein complex 2 subunit mu 1)
- AP2S1 (adaptor related protein complex 2 subunit sigma 1)
- AP3M1 (adaptor related protein complex 3 subunit mu 1)
- ARC (activity regulated cytoskeleton associated protein)
- ATAD1 (ATPase family AAA domain containing 1)
- CALY (calcyon neuron specific vesicular protein)
- DRD4 (dopamine receptor D4)
- EFNB2 (ephrin B2)
- EPS15 (epidermal growth factor receptor pathway substrate 15)
- GSG1L (GSG1 like)
- HIP1 (huntingtin interacting protein 1)
- HPCA (hippocalcin)
- IQSEC1 (IQ motif and Sec7 domain ArfGEF 1)
- IQSEC2 (IQ motif and Sec7 domain ArfGEF 2)
- IQSEC3 (IQ motif and Sec7 domain ArfGEF 3)
- ITGB3 (integrin subunit beta 3)
- LPAR1 (lysophosphatidic acid receptor 1)
- MDM2 (MDM2 proto-oncogene)
- MYO6 (myosin VI)
- NCDN (neurochondrin)
- NRG1 (neuregulin 1)
- NUMB (NUMB endocytic adaptor protein)
- OPHN1 (oligophrenin 1)
- PIP5K1C (phosphatidylinositol-4-phosphate 5-kinase type 1 gamma)
- PPP3R1 (protein phosphatase 3 regulatory subunit B, alpha)
- RABEP1 (rabaptin, RAB GTPase binding effector protein 1)
- RALA (RAS like proto-oncogene A)
- RNF216 (ring finger protein 216)
- SUSD4 (sushi domain containing 4)
- SYT17 (synaptotagmin 17)
- TAMALIN (trafficking regulator and scaffold protein tamalin)
- USP46 (ubiquitin specific peptidase 46)
- USP6 (ubiquitin specific peptidase 6)
- VAC14 (VAC14 component of PIKFYVE complex)

Gene list: GOBP_POSTSYNAPTIC_NEUROTRANSMITTER_RECEPTOR_INTERNALIZATION
postsynaptic neurotransmitter receptor internalization
Exact source: GO:0098884
